utilization of sulfur source: decreased (ammonium sulfate)
Saccharomyces cerevisiae S288C, Saccharomyces Genome Database phenotype annotations

Parent terms: is a utilization of sulfur source: decreased

Genes whose perturbation gives this phenotype (6):
- MET4 (Met4p): null, classical genetics, loss of viability on medium containing sulfate compared to methionine PMID:16581789
- MED2 (Med2p): null, classical genetics, loss of viability on medium containing sulfate compared to methionine PMID:16581789
- PGD1 (Pgd1p): null, classical genetics, loss of viability on medium containing sulfate compared to methionine PMID:16581789
- CSE2 (Cse2p): null, classical genetics, loss of viability on medium containing sulfate compared to methionine PMID:16581789
- RGR1 (Rgr1p): conditional, classical genetics, loss of viability on medium containing sulfate compared to methionine PMID:16581789
- GAL11 (Gal11p): null, classical genetics, loss of viability on medium containing sulfate compared to methionine PMID:16581789
